spermatogenic failure 47
Rattus norvegicus, Alliance of Genome Resources disease annotations

A spermatogenic failure characterized by asthenoteratospermia,reduced sperm concentrations, and immotile spermatozoa with short or absent flagella as well as centriolar abnormalities that has material basis in homozygous or compound heterozygous mutation in the DZIP1 gene on chromosome 13q32.1.

Identifier: DOID:0112175
Synonyms: SPGF47
Parent terms: is a autosomal recessive disease; is a spermatogenic failure
Evidence codes: IEA electronic annotation

Associated genes (1):
- Dzip1 (DAZ interacting zinc finger protein 1): implicated via orthology, IEA based on DZIP1 (Hsa), Dzip1 (Mmu)
